# Acute abdominal pain

Organism: Homo sapiens
Source: DisGeNET, all sources
Class: Sign or Symptom

Score below 0.1, mostly text-mined (6):
CRP, ADM, ALB, S100A8, HAMP, LRG1

UMLS: C0740577
